Gene list: PMC3236512__F2
Species: Homo sapiens
Database: Harmonizome dataset PFOCR Pathway Figure Associations 2024
Description: Effect of FXR activation on triglyceride and cholesterol metabolism in the liver (Pathway Figure Optical Character Recognition, )
Study: PMC3236512
Link: https://pfocr.wikipathways.org/figures/PMC3236512__F2.html
Set type: pathway
Association: protein-pathway associations extracted from figures in published literature
Measurement: association by literature curation

Genes (13):
PCSK9, LDLR, PON1, APOB, ABCG8, APOA1, SCP2, VLDLR, TG, PPARA, LPL, HMGCR, ABCG5
